PGP (Homo sapiens): relations recorded in curated interaction databases

PGP interacts with AAR2 (BioGRID) [PMID 28515276]; ACTR3 (BioGRID) [PMID 35831314]; CCNF (BioGRID) [PMID 36114006]; CFTR (IntAct) [PMID 36012204]; ENG (IntAct/BioGRID) [PMID 31540324]; GLO1 (BioGRID) [PMID 26344197]; GORASP2 (IntAct/BioGRID) [PMID 27880917]; LIG4 (BioGRID) [PMID 22990118]; LRRK2 (IntAct) [PMID 31046837]; MT1M (BioGRID) [PMID 33961781]; MYC (BioGRID) [PMID 29467282]; PARD3B (BioGRID) [PMID 33961781]; PLEKHA4 (BioGRID) [PMID 31091453]; PRKN (BioGRID) [PMID 35256949, 35987950]; RGS20 (IntAct/BioGRID) [PMID 28514442]; RIGI (BioGRID) [PMID 32513696]; RNF2 (BioGRID) [PMID 17088979]; STIP1 (BioGRID) [PMID 26344197]; TCL1A (BioGRID) [PMID 33961781]; TGIF2LY (IntAct/BioGRID) [PMID 28514442, 33961781]; TRIM67 (BioGRID) [PMID 36215168]; ZRANB1 (BioGRID) [PMID 35944360].